Set: Hair/balding pattern 3 2395 3
Species: Homo sapiens
Database: Enrichr library UK Biobank GWAS v1
Set type: genes mapped to variants associated with a trait
Resource: https://www.ukbiobank.ac.uk/tag/gwas/

Genes (58):
AKAP1 ALX4 AMER1 AR AUTS2 BIRC6 CENPW CRHR1 DKK2 EBF1 ECE1 EDA2R ETAA1 EYA4 FAM169BP FAR2 FGF5 GLIS1 HAND1 HDAC9 KANSL1 KLF8 LBH LGR4 MAGEH1
MEMO1 MRPS22 MSN NSF OFCC1 OPHN1 PAX1 PAX3 PCCA PDGFA PRDM1 PRKD1 PRRX1 RREB1 RUNX1 SLC66A1LP SPIN2A SPIN4 SSPN STARD8 SUCNR1 TCHH TLE1 TRPS1 TWIST2
WNT10A ZC3H11A ZC3H12B ZC4H2 ZEB2 ZHX3 ZIC3 ZXDA
